GO term: haptoglobin-hemoglobin complex
Species: Danio rerio
Database: Gene Ontology annotations
Description: A protein complex formed by the stable binding of a haptoglobin to hemoglobin.
Identifier: GO:0031838
Parent terms: is a protein-containing complex
Aspect: cellular component
Evidence codes: IBA biological aspect of ancestor

Genes annotated directly (3):
- hbba2 (hemoglobin, beta adult 2): part of, IBA
- hbba1 (hemoglobin, beta adult 1): part of, IBA
- hbae5 (hemoglobin, alpha embryonic 5): part of, IBA
